Diaphragmatic Hernia
Homo sapiens, DisGeNET, all sources

UMLS: C0019284
Class: Disease or Syndrome

Score 0.3 or more (41):
ELN, GATA6, WT1, ZFPM2, BMP4, GATA4, IGF1, IGF2, NOS3, SLIT3, NR2F2, TGFB1, NKX2-1, TNF, AGT, LRP2, STRA6, AQP5, CFTR, EDN1, EDNRA, EDNRB, FGF2, GJA1, FOXA2,
HOXA5, HOXB3, ICAM1, IL6, KCNA2, KCNB1, KCNMA1, NPPA, SFTPB, SFTPC, THAS, THRA, THRB, UCHL1, VCAM1, FGF18

Score 0.1 to 0.3 (20):
- ACE (angiotensin I converting enzyme)
- PDGFRA (platelet derived growth factor receptor alpha)
- SOX7 (SRY-box transcription factor 7)
- FREM1 (FRAS1 related extracellular matrix 1)
- AGTR1 (angiotensin II receptor type 1)
- AGTR2 (angiotensin II receptor type 2)
- ATP7A (ATPase copper transporting alpha)
- CBL (Cbl proto-oncogene)
- EP300 (EP300 lysine acetyltransferase)
- NDST1 (N-deacetylase and N-sulfotransferase 1)
- IGFBP3 (insulin like growth factor binding protein 3)
- IGFBP5 (insulin like growth factor binding protein 5)
- LRP1 (LDL receptor related protein 1)
- MYOD1 (myogenic differentiation 1)
- PAX3 (paired box 3)
- RXRA (retinoid X receptor alpha)
- SOD1 (superoxide dismutase 1)
- SOD2 (superoxide dismutase 2)
- VEGFA (vascular endothelial growth factor A)
- KIF7 (kinesin family member 7)

Score below 0.1, mostly text-mined (17):
EFNB1 RARB DCN FGF7 HLX MEF2A MMP1 NOS2 NPPB RAC1 SHH TIMP2 TWIST1 EDIL3 IGHV1-12 DSEL MIR200B
